Gene list: umbilical vein
Species: Homo sapiens
Database: Harmonizome dataset TISSUES Text-mining Tissue Protein Expression Evidence Scores
Description: A vein that passes through the umbilical cord to the fetus and returns the oxygenated and nutrient blood from the placenta to the fetus. (BRENDA Tissue and Enzyme Source Ontology, BTO_0001509)
Set type: tissue
Association: protein-tissue associations from automated text-mining of biomedical literature
Measurement: association by text-mining

Genes (815):
SELE, ICAM1, VCAM1, KNG1, TNF, VWF, NOS3, CDH5, F3, FGF2, IL1B, FN1, EDN1, PLAT, ATR, F8, PLG, SELP, VEGFA, THBD, IL1A, AKT1, KDR, BDKRB1, HBA1,
HBA2, PGF, ESAM, IL6, SERPINE1, ALB, FLT1, CCL2, ACE, INS, FGF1, CXCL8, SLC29A1, TMED4, C5AR1, ITGA4, SOD2, CSDE1, BDKRB2, ADM, CD34, PTGIR, COPS6, ANG, EDN3,
ENG, ANXA5, PCF11, CD55, JUN, SLC7A2, PDGFB, NPPA, TIE1, DBT, F2R, AFTPH, LAMTOR2, OCLN, CD36, PPP2R3C, THSD7A, POMC, HOXB2, KLF2, PDGFA, COL8A1, ITGA2B, SLC7A1, HMOX1,
FGD5, PIGF, IGF1, PLA2G12B, PHF5A, RHOC, DECR1, COL18A1, ENO1, SEBOX, LEP, NRP2, PLA2G1B, MCAM, COL8A2, PTGIS, CD59, ICAM2, CSF2, NUS1, TMEM70, MOAP1, CXCL10, RNASEH2A, SCARB2,
SLC29A2, HJURP, CADM1, SCARB1, CASP3, SELL, CXCL12, MAPK3, MAP2K1, GLB1, F2, MMP2, DNAJA4, ITGAL, CAT, PCLAF, PDGFC, DHPS, PLAU, TMEM53, ITGB3, PF4, OLR1, CSH1, PPP3R2,
PAPPA, P2RY6, TUBA1A, TGFB1, UTS2, ANGPT1, ACVRL1, CSH2, MAEA, DNM1, UBTF, NT5E, P2RY11, PPAN-P2RY11, EDNRA, PTGS2, HOXB4, TCN2, METAP2, TAC1, RASIP1, ITGA5, AK7, CDK5RAP3, PTPRB,
TXNIP, DNAJA1, ITGA11, PNN, ITGB1BP1, CD46, SERPINA12, NKX1-1, PRTN3, TCIM, RAB34, PSMC3, CCL5, PLXNA1, PSMC6, MAPK14, GOPC, PLA2G12A, ITGA1, SERPINC1, ADRA1B, TBXA2R, MME, CENPA, TMED10,
PRKCG, ITGAM, SERPINA5, RPP21, PROCR, CHORDC1, ANGPT2, NFKBIA, PTGFR, ENHO, IFNA1, AAMP, ARHGEF2, TFPI, SIRT1, SRC, ETHE1, CD44, SERPINE2, MBTPS1, HRG, MANEA, P2RY2, TF, BAX,
PROS1, NOX4, HNRNPH1, MAPK8, RAC3, CDC42, RAC1, CNDP2, NRP1, PRL, GCH1, PLEC, SEMA3F, IFNG, SEC63, LYVE1, PTAFR, TFPI2, RARA, MTOR, SAMD11, B3GALT4, CYSLTR2, BEST3, ITGA2,
RAB18, CCND1, TP53, CDK4, MMP9, DDAH2, MT1M, CAV1, DSP, SP1, SMTN, HMGB1, TIMP2, RPSA, LPCAT2, ACKR3, LAP3, FUT7, TIMP1, CCN2, LNPEP, THBS1, F9, DNPEP, CDKN1A,
MMP1, PRRX1, RIPK4, HIF1A, ID1, TRPM7, ANPEP, PXN, IGFBP3, CD40, ATP5PF, STAT3, CD4, SNN, CAMKV, ABRA, ECE1, F10, MMP14, PPARG, CASP9, ANXA2, GJA4, VCL, CALCRL,
CXCR1, APOE, CASP8, EOLA2, ITGB2, CDK2, TLR4, F12, RPS6KB1, ATIC, RAPGEF3, COL4A2, RELA, PARP1, CD40LG, DDAH1, CXCR2, GJA1, GPX1, SELPLG, EGR1, GPX4, PTGS1, CLDN5, DLL4,
PPARA, VEGFC, EIF2AK3, TNFRSF1A, GPX5, MPO, HSP90AA1, ETS1, S1PR1, CXCR4, RRM1, TSPO, FGFR1, CYBA, LPA, IL4, ITGAV, F7, CX3CL1, HMGCR, ROBO4, NFE2L2, SDC4, CEACAM3, ESR1,
AGER, HSPD1, GAPDH, NBPF8, TJP1, ADAMTS1, HGF, BCL2, ITGB1, BCL2L1, RASGEF1C, HBEGF, ESM1, ITGB4, REL, ST8SIA2, APOH, CXCL5, LDLR, CRP, SPHK1, BIRC2, C1QBP, CXCL1, PRCP,
CAST, ESR2, LGALS9, ALPL, METAP1, NOS2, NR1I2, ALPG, ELANE, ALPP, PLA2G4A, AGTR1, VASP, TLR2, LIPG, CEACAM1, DNTT, HRAS, COX5A, PDE9A, IKBKB, TERT, CXCL16, KRT1, HSPA4,
PPARD, F2RL1, EGFR, TSPAN17, ILK, ACTB, ANGPT4, BECN1, NOTCH1, KNDC1, JAK2, BIRC5, PTPN11, CCN1, TNFSF15, OSM, COX17, TXN, CREB1, KL, MYLK, ACTG1, FOS, ZC3H12A, NAMPT,
HDAC9, PKN3, ATF3, STX2, RBMS1, CX3CR1, STK11, CREG1, MMP7, TXNDC17, IGHV3-30, ROBO1, TBXAS1, MET, RTN4R, EFNB2, NACA, CCR2, STAT1, TNFRSF1B, CTSG, TNFSF10, ADAMTS13, IL33, IFI16,
KLKB1, PROM1, CCL13, EFNA1, NFKBIB, CA4, ASS1, CALM3, CALM2, CALM1, IL3, ZHX2, NFKBIE, XIAP, BSG, DDX5, ADAM15, SMAD2, STX1A, CDH13, ADAM17, TGFB2, RHOB, HDAC7, PDZD4,
RB1, STC1, PI3, ABCA6, SERPINB1, RETN, APLNR, PTPN3, NPR1, CNMD, FOXO1, TMSB4X, CD151, HPSE, MMP3, UCP2, NUCLEOLIN, ERN1, CEACAM8, CDK6, RENBP, NOX1, CXCL3, C1S, NPPC,
ERAP1, TSPAN15, RNASE4, TSPAN14, ATG13, ATF4, GUCY2C, PDE4A, ZNF83, IRS1, EGFL7, WTAP, AKR1B1, PTEN, LOX, CSHL1, KCNN4, PRDX5, TYRO3, CCNB1, PTPRD, P4HB, ICAM3, PTPN12, KRIT1,
SDC2, CCL3, SNX24, ANXA7, ROCK2, PLCL1, TYMP, GBP1, FASLG, ARHGAP35, FAU, HECA, PRKD1, LAMP1, ZMYND8, BMP2, PTK2, MIR221, ITGBL1, BRMS1, SOX18, LRPAP1, MARK3, BMPR1B, BRMS1L,
DKK2, LTA, AKAP12, LPAR2, PLA2G10, CRK, PCNA, RYK, XCL1, MAP1LC3B2, CYSLTR1, SRSF4, IFI6, PRDX2, NUDT6, GCHFR, HSP90B1, OR10A4, FLT4, SLC25A16, NOSTRIN, DOHH, CD58, ADIPOR1, APOA1,
RCAN1, AZU1, CCS, EML1, SUSD6, CDH2, MAP4, MAN1C1, ATF6, IL13, DNAH8, SOCS3, FGFR2, CDC42EP1, NFKB2, KLRC3, KITLG, MIR146A, NCKAP5, SERPINA4, ZC3H12C, DDIT3, MFGE8, NOTCH4, C1QC,
H2AX, DIABLO, CR1, CTNNB1, CCN3, SPP1, DDOST, IRF1, EPOR, MEOX2, EDN2, PFN1, GDF15, BMX, IFNB1, KLK1, ANTXR1, BIRC3, PTGDS, IMP3, DUSP4, ARF3, PNMA1, RAMP1, JUP,
TGIF1, DPP4, TSC22D3, TRAF1, LAMA4, COL4A3, TRAF2, CCL20, RPA1, EPHB4, TSPAN33, RAMP2, TFRC, ZNF444, TAGLN, IL2, PLCG1, F5, LOXL1, CALR, ENTPD2, SMAD5, TNFRSF6B, ENOX1, PTK2B,
GSTA4, CD63, ARHGEF15, RAD9B, MIR21, SERPINF1, FANCL, NKIRAS1, STX1B, TAP1, KAT5, CTTN, FPR2, CCR8, CD93, NBPF10, CARD17P, IL10, F11R, PPIG, ATG5, CD177, PAK1, PRPF19, TEK,
PHACTR1, SERPINF2, PCDH8, AIFM1, CBS, ITGA3, COL4A1, RELB, GSTA3, GSTA2, WNT2, CTNND1, CTSB, DUSP16, AOC3, GSTA1, MIF, MDK, VASH1, ID3, IL33R, GDF2, SIRT6, DDA1, BMPR1A,
TGM2, TLR3, FADD, CCR4, CCR3, CFL1, GRB2, TNFSF4, ATP2C2, CCN6, DDX46, PKN1, PLA2G2A, MIR210, MAN1A2, CDCA8, OGT, PPM1B, KLF4, BTN2A1, DUSP5, KCNG2, AGO2, MMP10, STAB1,
CALCA, UGCG, EPHA2, NR3C1, TRIB3, FARSB, PML, RECK, FBLN7, MAP2K4, IL32, IGFBP7, THPO, TRPC1, MAP1LC3B, IRAK1, CSN3, MAPK11, HDAC5, FUT6, TPM1, ZNF71, SEPTIN11, MYD88, CDKN1B,
BMPR2, TGFBR2, TFAM, EEA1, GCLM, CCR5, CHST4, KCTD13, THRAP3, IGF1R, ANXA8, NFAT5, HOXC9, RET, AGTR2, CTSA, ANGPTL4, INSR, PROX1, CLDN7, FARS2, EIF4EBP1, RAB30, ARHGEF12, ZNF580,
GATA2, PTPA, GDF5, H4C12, H4C4, H4C9, H4C5, H4C8, H4C11, H4C6, H4C15, H4C1, H4C2, H4C3, H4C14, LGALS1, CD47, PTS, TRADD, EPHB2, GPER1, H4C13, H4C16, AHR, ITGB8,
PPP6C, ABCD2, TMBIM4, MAPK7, ADORA2B, LTBR, ITGB6, CYP1A1, HEY2, SRGN, PDGFRB, MCM8, CMA1, PYM1, SLC16A4, RNASET2, TNFAIP2, SLC16A3, NLN, CASP5, DFFB, APP, PSMD4, RORA, STMN1,
KRT83, SRRM1, SHC2, IGLV7-43, THBS2, ATF2, RAB8A, TCN1, IL4I1, GGT1, PGK1, DDIT4, CXADR, HAT1, HHAT
